GO term: positive regulation of TOR signaling
Species: Xenopus laevis
Database: Gene Ontology annotations
Description: Any process that activates or increases the frequency, rate or extent of TOR signaling.
Identifier: GO:0032008
Synonyms: positive regulation of target of rapamycin signaling pathway; positive regulation of target of rapamycin signalling pathway; positive regulation of TOR signaling pathway; positive regulation of TOR signalling pathway; up regulation of TOR signaling pathway; up-regulation of TOR signaling pathway
Parent terms: is a regulation of TOR signaling; is a positive regulation of intracellular signal transduction
Regulates: positively regulates TOR signaling
Child terms with annotated genes: positive regulation of TORC1 signaling (16)
Aspect: biological process
Evidence codes: IEA electronic annotation; ISS sequence or structural similarity

Genes annotated directly (3):
- lamtor1.S (late endosomal/lysosomal adaptor, MAPK and MTOR activator 1 S homeolog): acts upstream of or within, IEA; ISS
- lamtor2.L (late endosomal/lysosomal adaptor, MAPK and MTOR activator 2 L homeolog): acts upstream of or within, IEA; ISS
- lamtor2.S (late endosomal/lysosomal adaptor, MAPK and MTOR activator 2 S homeolog): acts upstream of or within, IEA; ISS

Genes annotated directly: acts upstream of or within, ISS (4):
- flcn.S (folliculin S homeolog)
- lamtor3.L (late endosomal/lysosomal adaptor, MAPK and MTOR activator 3 L homeolog)
- lamtor3l.L (late endosomal/lysosomal adaptor, MAPK and MTOR activator 3 like L homeolog)
- lamtor5.S (late endosomal/lysosomal adaptor, MAPK and MTOR activator 5 S homeolog)

Genes annotated directly: acts upstream of or within, IEA (9):
- ikbke.L (inhibitor of nuclear factor kappa B kinase subunit epsilon L homeolog)
- lamtor4.S (late endosomal/lysosomal adaptor, MAPK and MTOR activator 4 S homeolog)
- rraga.L (Ras-related GTP binding A L homeolog)
- rraga.S (Ras-related GTP binding A S homeolog)
- rragc.S (Ras related GTP binding C S homeolog)
- rragd.L (Ras related GTP binding D L homeolog)
- rragd.S (Ras related GTP binding D S homeolog)
- tbk1.L (TANK binding kinase 1 L homeolog)
- wdr24.L (WD repeat domain 24 L homeolog)

Further genes annotated to more specific terms (6):
klhl22.S, gpr137b.L, klhl22.L, seh1l.L, akt1.S, seh1l.S
